# regulation of TOR signaling

Organism: Saccharomyces cerevisiae S288C
Source: Gene Ontology annotations
Aspect: biological process
Evidence codes: IMP mutant phenotype

Any process that modulates the frequency, rate or extent of TOR signaling.

Genes annotated directly (1):
- INO80 (chromatin-remodeling ATPase INO80): involved in, IMP PMID:29462149

Further genes annotated to more specific terms (41):
- TAP42 (Tap42p)
- NPR2 (nitrogen permease regulating protein NPR2)
- SIT4 (type 2A-related serine/threonine-protein phosphatase SIT4)
- FAR11 (Far11p)
- HSF1 (stress-responsive transcription factor HSF1)
- AIT1 (Ait1p)
- LST4 (Lst4p)
- SEA4 (Sea4p)
- FAR10 (Far10p)
- NPR3 (Npr3p)
- MEH1 (Meh1p)
- PMA1 (H(+)-exporting P2-type ATPase PMA1)
- FAR3 (Far3p)
- FAR8 (Far8p)
- PPH21 (phosphoprotein phosphatase 2A catalytic subunit PPH21)
- SLM4 (Slm4p)
- SEH1 (Seh1p)
- VPS64 (Vps64p)
- VPS501 (sorting nexin family protein)
- MTC5 (Mtc5p)
- TIP41 (Tip41p)
- RTC1 (Rtc1p)
- PPG1 (putative serine/threonine-protein kinase PPG1)
- RHB1 (putative GTPase RHB1)
- GTR1 (Rag GTPase GTR1)
- PBP1 (Pbp1p)
- EGO2 (Ego2p)
- WHI2 (Whi2p)
- PSR2 (putative phosphatase)
- FAR7 (Far7p)
- RTS3 (Rts3p)
- SEC13 (GTPase-activating protein SEC13)
- PPH22 (phosphoprotein phosphatase 2A catalytic subunit PPH22)
- PPH3 (phosphoprotein phosphatase PP4 catalytic subunit PPH3)
- CDC60 (leucine--tRNA ligase CDC60)
- GTR2 (Gtr2p)
- PSR1 (phosphatase)
- PIB2 (Pib2p)
- IML1 (GTPase-activating protein IML1)
- LST7 (Lst7p)
- VAM6 (Vam6p)

Identifier: GO:0032006
Synonyms: regulation of target of rapamycin signaling pathway; regulation of target of rapamycin signalling pathway; regulation of TOR signaling pathway; regulation of TOR signalling pathway
Parent terms: is a regulation of intracellular signal transduction
Regulates: regulates TOR signaling
Child terms with annotated genes: negative regulation of TOR signaling (10); positive regulation of TOR signaling (16); regulation of TORC1 signaling (31); regulation of TORC2 signaling (7)
